Aplasia of the femoral head
Homo sapiens, Human Phenotype Ontology gene annotations

Identifier: HP:0100862
Synonyms: Absent femoral head
Parent terms: is a Aplasia/Hypoplasia involving the femoral head and neck

Genes with this phenotype in their diseases (1):
- GNPNAT1 (glucosamine-phosphate N-acetyltransferase 1): rhizomelic dysplasia, Ain-Naz type (OMIM:619598, 1/1)
